WNT5B
Homo sapiens, miEAA, miRTarBase mature

microRNAs (2):
- hsa-miR-185-5p
- hsa-miR-124-3p
